Organism: Homo sapiens
Source: Harmonizome dataset GDSC Cell Line Gene Expression Profiles
Set type: cell line
Association: gene-cell line associations by differential expression of gene across cell lines
Measurement: gene expression by microarray

High expression (69):
CYTL1, PGM3, BTN2A1, HERC4, COPB2, MICA, HAUS7, MYLK, ATG5, SPDL1, THBS1, POFUT2, RPA2, NT5E, MRPL17, MOXD1, ACOT8, OCRL, TFG, CLIC4, DNASE1L1, KDELR2, NCAPG2, UBE2A, VKORC1,
LMAN1, KRT34, TMEM39A, TMEM158, PSG4, MRPL18, C1GALT1C1, CHRDL1, ULBP2, IL11, CALU, AURKA, SLC39A7, MCTS1, SEC23A, KRT33A, PSG1, SAR1A, VAMP7, APPL2, FSTL1, TPX2, PSG7, EMC1, CLDND1,
ANAPC13, POT1, DRAP1, TXNDC5, SNRPC, SOCS5, G0S2, BTG3, PTGFR, P3H1, ALDH18A1, CETN2, RWDD2A, SEC23IP, WDR44, ECI2, CTNNAL1, ARF4, COL8A1

Low expression (250):
BTBD7, GABBR2, LRRC37A, MGMT, CYP2W1, USP36, ELP6, EMILIN1, HAUS2, ITPK1, CYP4F8, SEC14L5, GNL3L, KIAA0485, DSPP, ZNF652, EPHB6, PDPK1, PRMT8, LRRFIP1, TTC21B, SULT2B1, ATP2C1, ZNF160, PCDH12,
NACC1, TRAK1, PLGLA, PPP4R2, IL16, MPHOSPH8, POLR1B, EXOSC1, CACNB1, SLC25A16, STXBP2, RBM48, ROBO2, NME3, BEST2, RPL27A, PRO2964, GADD45G, SFTPB, DBT, KLHL24, GTF2H3, CLN6, GHRHR, LDB1,
CNR2, CYFIP2, CLSPN, DHRS12, G6PC2, KIAA0040, DAPP1, FLRT2, NPR1, PRPF19, GAS7, APOA4, AHSA2P, MYO9A, ANGEL1, ITIH2, PRKDC, RSL1D1, CPLX3, HRH3, TCF15, GRB2, PLCH1, CELP, AKAP4,
CCDC51, PTGER2, FOXH1, ALG13, PCNX1, MSH3, MBL1P, PRG2, NAAA, KCNF1, AMDHD2, LONRF1, SLC35E3, H2BC14, ADAM21, PRX, ADGRL3, DDX51, FDXR, TMBIM4, TAAR5, CEL, DHTKD1, MGAT4A, HIC2,
PDE4C, CELA3B, H3C8, CEP135, SIM2, POU3F1, HNRNPA3P1, OMD, HRG, MCF2L, LRTM1, NSMCE2, PPY2P, POMC, CTTNBP2NL, ST8SIA3, RPS9, NDUFS2, MTPAP, RGS16, PAX1, PRSS1, PPFIA3, S1PR4, TRIM33,
H3-4, UPK3B, RAMP3, RPLP1, LFNG, KAT6B, LCN1, ZNF669, PDE1A, SLC35E1, VAMP8, AKAP1, NFATC3, EYA3, CA4, NOP53, JAK3, GAREM1, CASP2, APC2, TPP2, LARS1, TRIM17, SDAD1, ACTN3,
INSL6, EIF3L, GGT5, PNMT, MED18, CRLF1, OR1F1, NUDT13, FAM215A, XYLB, NPY, FOXI1, TLE6, DIAPH2, TRPA1, RPAIN, GPR135, NEIL1, H4C7, TAS2R9, PIK3C2B, SCLY, COX6A1, DLGAP1, GSR,
ADRA2C, TNFRSF10D, H3C12, PLCB2, UBAP2, SSTR3, RNF19A, VGLL4, ADSL, LY86, MAP3K13, GYPB, TMPRSS11D, SLC5A1, FKSG49, TMEM63A, PATZ1, RUFY2, NRXN1, KIAA0894, NECAB2, KCNAB3, CHRNB4, N4BP3, HOXD3,
FGL1, YY2, TNNC1, ANKRD12, OR10H3, APOBR, ATF7, TMPRSS2, CCDC69, RNF2, AJAP1, ICAM3, HTR1A, EP300, NPFF, ACAD10, ABCA5, IFT88, KRT23, RPS20, TPPP, GRIN1, HADHA, SPRR1A, RAB3GAP2,
SCYL3, RBM3, HSPD1, FLRT3, MGC40069, CTNNA2, RPLP0, APOH, SPATA1, ACO2, SPON1, KIR3DL2, MAP1A, TFF1, HCG18, RBM6, FMO6P, OR3A2, CACNB4, LRRC8B, IGKC, CD74, FRMD4B, SHBG, FXN

Set: M059J
disease: malignant glioblastoma; glioma (Cell Line Ontology, CLO_0007445)
